BBS4-related ciliopathy
Homo sapiens, GenCC gene-disease validity submissions

Identifier: MONDO:1040044

Genes (1):
- BBS4 (Bardet-Biedl syndrome 4): definitive (autosomal recessive, ClinGen) PMID:11381270 PMID:12016587
